Organism: Mus musculus
Source: Gene Ontology annotations
Aspect: biological process
Evidence codes: IMP mutant phenotype

Genes annotated directly (1):
- Tspan9 (tetraspanin 9): acts upstream of or within, IMP (occurs in platelet; has input Gp6) PMID:28032533

Further genes annotated to more specific terms (8):
- Cacng5 (calcium channel, voltage-dependent, gamma subunit 5)
- Cacng3 (calcium channel, voltage-dependent, gamma subunit 3)
- Cacng7 (calcium channel, voltage-dependent, gamma subunit 7)
- Cacng8 (calcium channel, voltage-dependent, gamma subunit 8)
- Cacng2 (calcium channel, voltage-dependent, gamma subunit 2)
- Cacng4 (calcium channel, voltage-dependent, gamma subunit 4)
- Slc12a5 (solute carrier family 12, member 5)
- Shisa6 (shisa family member 6)

GO term: receptor diffusion trapping
The process by which a membrane receptor, diffusing freely within the plasma membeane, becomes trapped in some plasma membrane region. This can happen when a receptor bind, directly or indirectly, to some component of the underlying matrix.
Identifier: GO:0098953
Parent terms: is a localization within membrane
Child terms with annotated genes: neurotransmitter receptor diffusion trapping (8)
